Organism: Homo sapiens
Source: Gene Ontology annotations
Aspect: molecular function
Evidence codes: EXP inferred from experiment; IMP mutant phenotype

Genes annotated directly (1):
- SLC25A26 (solute carrier family 25 member 26): enables, EXP PMID:14674884; IMP PMID:26522469; IMP PMID:34375635; EXP PMID:35024855

GO term: S-adenosyl-L-methionine:S-adenosyl-L-homocysteine antiporter activity
Catalysis of the reaction: S-adenosyl-L-homocysteine(out) + S-adenosyl-L-methionine(in) = S-adenosyl-L-homocysteine(in) + S-adenosyl-L-methionine(out).
Identifier: GO:0180003
Parent terms: is a S-adenosyl-L-methionine transmembrane transporter activity; is a amino acid transmembrane transporter activity; is a purine nucleoside transmembrane transporter activity; is a antiporter activity; is a carboxylic acid transmembrane transporter activity; is a modified amino acid transmembrane transporter activity
